Organism: Danio rerio
Source: FishEnrichr library GO Biological Process GeneRIF
Set type: genes linked to the term through PubMed papers that mention both

Genes (11):
grk3, grk5, isl1a, kdm6ba, kdm6bb, nkx2-5, nkx2.7, nrg1, rhoua, tbx20, tbx5a

Set: ventricular cardiac muscle tissue morphogenesis (GO:0055010)
